Organism: Homo sapiens
Source: Harmonizome
curated annotations of genes with biological processes

corticotropin hormone secreting cell differentiation: BMP2, FGF8
  The process in which a relatively unspecialized cell acquires specialized structural and/or functional features of a corticotropic hormone secreting cell. An corticotropic hormone secreting cell is a basophil cell of the anterior pituitary that produces corticotropin. (Gene Ontology, GO_0060128)
potassium ion import across plasma membrane: ATP1A1, ATP1B1, FXYD2
  The directed movement of potassium ions from outside of a cell, across the plasma membrane and into the cytosol. (Gene Ontology, GO_1990573)
natural killer cell inhibitory signaling pathway: KIR2DL1
  A series of molecular signals initiated by the binding of an extracellular ligand to a receptor on the surface of a natural killer cell capable of inhibiting an immune effector process contributing to an immune response. (Gene Ontology, GO_0002769)
regulation of wnt signaling pathway involved in digestive tract morphogenesis: SFRP5
  Any process that modulates the frequency, rate or extent of Wnt signaling pathway involved in digestive tract morphogenesis. (Gene Ontology, GO_2000056)
positive regulation of peroxisome proliferator activated receptor signaling pathway: ALOX15B, ASXL2, CITED2, LMO3, PTGIS, STARD10
  Any process that activates or increases the frequency, rate or extent of the peroxisome proliferator activated receptor signaling pathway. (Gene Ontology, GO_0035360)
spindle assembly involved in female meiosis i: AURKA, FBXO5
  The aggregation, arrangement and bonding together of a set of components to form the spindle during meiosis I of a meiotic cell cycle in females. An example of this is found in Drosophila melanogaster. (Gene Ontology, GO_0007057)
molybdenum incorporation into molybdenum-molybdopterin complex: GPHN
  The incorporation of molybdenum into a molybdenum-molybdopterin complex. (Gene Ontology, GO_0018315)
tumor necrosis factor production: AZI2, TLR9
  The appearance of tumor necrosis factor due to biosynthesis or secretion following a cellular stimulus, resulting in an increase in its intracellular or extracellular levels. (Gene Ontology, GO_0032640)
negative regulation of transforming growth factor beta2 production: CDH3, GATA6
  Any process that stops, prevents, or reduces the frequency, rate, or extent of production of transforming growth factor-beta2. (Gene Ontology, GO_0032912)
regulation of high voltage-gated calcium channel activity: NOS1AP, NPPA, PDE4B, SRI
  Any process that modulates the frequency, rate or extent of high voltage-gated calcium channel activity. (Gene Ontology, GO_1901841)
sirna loading onto risc involved in rna interference: AGO2, CLP1
  The transfer of small interfering RNA molecules (siRNAs) from the Dicer family of enzymes that cleave the double-stranded RNA, onto the nuclease-containing RNA-initiated silencing complex (RISC), in the context of RNA interference. (Gene Ontology, GO_0035087)
modulation of signal transduction in other organism: TNIP1
  The process in which an organism effects a change in a signal transduction process - a cellular process in which a signal is conveyed to trigger a change in the activity or state of a cell - in a second organism. (Gene Ontology, GO_0044501)
regulation of memory t cell activation: TNFSF4
  Any process that modulates the frequency, rate or extent of memory T cell activation. (Gene Ontology, GO_2000567)
chemorepulsion involved in postnatal olfactory bulb interneuron migration: ROBO1, SLIT2
  The creation and reception of signals that repel olfactory bulb interneurons from the subventricular zone as a component process in tangential migration. (Gene Ontology, GO_0021836)
regulation of kainate selective glutamate receptor activity: NETO2
  Any process that modulates the frequency, rate or extent of kainate selective glutamate receptor activity. (Gene Ontology, GO_2000312)
t cell secretory granule organization: SRGN
  A process that is carried out at the cellular level which results in the assembly, arrangement of constituent parts, or disassembly of a secretory granule in a T cell. A secretory granule is a small subcellular vesicle, surrounded by a membrane, that is formed from the Golgi apparatus and contains a highly concentrated protein destined for secretion. (Gene Ontology, GO_0033371)
renal control of peripheral vascular resistance involved in regulation of systemic arterial blood pressure: AGT, AGTR1, SERPINF2
  The renal process that modulates the force with which blood travels through the circulatory system, by impeding blood flow through the peripheral vasculature. (Gene Ontology, GO_0003072)
intraciliary transport involved in cilium morphogenesis: CEP131, IFT74, IFT81, PCM1, SSX2IP, TTC21B
  The bidirectional movement of large protein complexes along microtubules within a cilium that contributes to cilium morphogenesis. (Gene Ontology, GO_0035735)
phospholipase c-activating adrenergic receptor signaling pathway: ADRA2A
  The series of molecular signals generated as a consequence of an adrenergic receptor binding to its physiological ligand, where the pathway proceeds with activation of phospholipase C (PLC) and a subsequent release of inositol trisphosphate (IP3) and diacylglycerol (DAG). (Gene Ontology, GO_0071882)
planar cell polarity pathway involved in heart morphogenesis: VANGL2, WNT5A
  The series of molecular signals initiated by binding of a Wnt protein to a receptor on the surface of the target cell where activated receptors signal via downstream effectors including C-Jun N-terminal kinase (JNK) to modulate cytoskeletal elements and control cell polarity that contributes to the shaping of the heart. (Gene Ontology, GO_0061346)
retinoic acid biosynthetic process: ALDH1A2, ALDH1A3, ALDH8A1, CYP1A1, DHRS9, RDH10
  The chemical reactions and pathways resulting in the biosynthesis of retinoic acid, one of the three components that makes up vitamin A. (Gene Ontology, GO_0002138)
mesenchymal stem cell maintenance involved in nephron morphogenesis: SIX2, WNT9B
  The process in which an organism retains a population of mesenchymal stem cells that contributes to the shaping of a nephron. A mesenchymal stem cell is a cell that retains the ability to divide and proliferate throughout life to provide progenitor cells that can differentiate into specialized mesenchymal cells. (Gene Ontology, GO_0072038)
positive regulation of hydrogen peroxide catabolic process: SNCA
  Any process that activates or increases the frequency, rate or extent of hydrogen peroxide catabolic process. (Gene Ontology, GO_1903285)
substrate-dependent cerebral cortex tangential migration: NRP1, SEMA3A
  The process where neuronal precursors migrate tangentially in the cerebral cortex, primarily guided through physical cell-cell interactions. (Gene Ontology, GO_0021825)
positive regulation of rac protein signal transduction: ALS2, CAMK2D, HRAS, KRAS, NRAS
  Any process that activates or increases the frequency, rate or extent of Rac protein signal transduction. (Gene Ontology, GO_0035022)
bmp signaling pathway involved in mesodermal cell fate specification: ETV2
  A series of molecular signals initiated by the binding of a member of the BMP (bone morphogenetic protein) family to a receptor on the surface of a target cell, which contributes to a cell becoming specified to adopt a mesodermal fate. (Gene Ontology, GO_0060803)
positive regulation of posttranscriptional gene silencing: AJUBA, LIMD1, TRIM71, WTIP, XPO5
  Any process that increases the frequency, rate or extent of the inactivation of gene expression by a posttranscriptional mechanism. (Gene Ontology, GO_0060148)
mrna cleavage involved in gene silencing by mirna: AGO1, AGO2, AGO3, AGO4, MOV10
  The process in which microRNAs (miRNAs) direct the cleavage of target mRNAs. Once incorporated into a RNA-induced silencing complex (RISC), a miRNA will typically direct cleavage by base pairing with near-perfect complementarity to the target mRNA. Many plant miRNAs downregulate gene expression through this mechanism. (Gene Ontology, GO_0035279)
positive regulation of nucleotide-binding oligomerization domain containing signaling pathway: PELI3, TLR4
  Any process that activates or increases the frequency, rate, or extent of the nucleotide-binding oligomerization domain containing (NOD) pathway. (Gene Ontology, GO_0070426)
negative regulation of complement activation, alternative pathway: CR1
  Any process that stops, prevents, or reduces the frequency, rate or extent of complement activation by the alternative pathway. (Gene Ontology, GO_0045957)

Collection: GO Biological Process Annotations
